Organism: Homo sapiens
Source: ChEA3, ARCHS4 co-expression library
Content: the 300 genes whose expression follows the factor's most closely across public RNA-seq samples

Co-expressed genes (300):
HOXC11 PACSIN3 SYPL2 KLHL38 TMOD4 MYLK2 ACTA1 FBP2 CKM ASB10 COX6A2 MYOZ1 FHL3 DUSP13B MYBPC2 STAC3 PERM1 TPM2 DHRS7C PYGM ANKRD23 ENO3 CACNG1 SMTNL1 PGAM2
CASQ1 HOXC6 SMTNL2 CACNA1S TNNT3 MYOT TNNI2 MYADML2 MYPN VGLL2 ADSS1 JPH2 SLN TNNT1 TRIM54 SMCO1 AMPD1 MYH2 FITM1 SGCA TNNC2 RPL3L SCN4A DUSP29 ATP2A1
TCAP HJV MB MYF6 UCP3 ACTN3 TCEA3 KCNJ12 MACROD1 HOXC13 PRKAG3 MYBPC1 TMEM38A LRRC14B PGM1 SEMA6C JPH1 MYL1 GAMT MYL11 RYR1 TXLNB CLCN1 SH3BGR SIX1
KBTBD13 APOBEC2 KIF1C SHISA4 PLPP7 MDH2 HOXD9 PDLIM3 HOXC4 TNNC1 KLHL41 SRL LRRC20 NT5C1A PPP1R3C CKMT2 NRAP NFIC KLHL40 LRRC39 SPEG CAV3 SLC29A2 LDB3 ASB2
RBM24 MYOZ3 LMOD2 MYH1 PHKA1 LBX1 PPP1R3A SMPX HSPB6 TNNI1 RAD23A COQ8A DCAF6 ACTN2 OBSCN CORO6 HOXC9 SLC2A4RG MUSTN1 FHL1 CYC1 TRIP10 RHOD ANKRD2 HOXA10
USP13 FXYD1 LRRC30 SGCG TMEM52 HSPB8 COX7A1 SMYD1 RTN2 AK1 KLHL31 DAG1 MYO18B NFE2L1 POLDIP2 CDKN2A HDGF SYNPO TFAP2A TBX15 TRDN DVL1 CALML6 YBX3 PFKFB1
S100A1 PFKM DYRK1B MYO1C POPDC3 MYH7 HOXA11 EGFLAM UNC45B MSS51 COX5A HOXC12 GYS1 YIF1A PRELID1 PRLR MYOM1 ASB5 AKT1S1 CUEDC1 ABRA STBD1 ASB12 CAPN3 HOXD10
ADPRHL1 CLTCL1 AGL FBXO40 SETD7 MYOM2 KDELR2 HSPB1 MAST2 CSRP3 EEF1A2 STYXL2 CMYA5 TRIM63 EIF4G1 ACTN4 TRIP13 CHCHD2 MYOM3 ART1 IDI2 TEAD4 CNOT12 HSPB2 CLPTM1L
FKBP4 PEBP4 SNTA1 SRPK3 PPIA MRPL12 CDK16 GOT2 ADRM1 MYL3 SVIL LY6K RAC1 DES MRPL11 MAPK12 AKT2 ASS1 CLUH CACNG6 HOXD11 PPP1R14B HSD17B10 ATP2A2 CLIC5
PHB1 CACNB1 XIRP2 PAF1 MYL2 MTCO2P31 LURAP1L KAZALD1 SLC25A4 MRPL37 NEB NDUFB10 MRPL24 NME2 RAB1B PTPA SLC39A1 SYNPO2 ZNF703 CRTAP CFL2 CCDC86 CTDNEP1 RCC1L ECH1
SYDE1 UQCRC1 OGDH ALPK3 SDHA NFIX ZBTB47 ALDOA PRKACA FYCO1 SYNPO2L BCL9L CCT5 MAMSTR GALNT2 NME1 TEAD1 DUSP26 TRAP1 PTP4A3 ZNF768 POLD2 NDUFV1 HSPB7 NECAB3
CS PSMA7 CHCHD10 ANKRD52 IFRD2 GPD1L HOXB7 HOXD4 EIF5A HOXD3 SLC4A2 INPPL1 LMCD1 PSMD2 CCT3 KRT18 MRPS34 CCT6A ADAM15 SF3B4 TUBG1 SLC25A10 SLC25A1 PSMC4 SPR

Transcription factor: HOXC10 (homeobox C10)
